CTD Gene-Disease Associations
Organism: Homo sapiens
Source: Harmonizome
Disease-gene interactions from manually curated literature

SCNN1B, CFTR (Bronchiectasis With Or Without Elevated Sweat Chloride 1)
NFU1 (MULTIPLE MITOCHONDRIAL DYSFUNCTIONS SYNDROME 1)
ANIB2 (Aneurysm, intracranial berry, 2)
TAP1, TAP2, TAPBP (Bare Lymphocyte Syndrome, Type I; OMIM mapping confirmed by DO. [SN]. (Human Disease Ontology, DOID_0060009))
CLEC16A, CIITA (Addison Disease; An adrenal cortical hypofunction that is characterized by insufficient steroid hormone production by the adrenal glands. (Human Disease Ontology, DOID_13774))
SPG7 (Spastic Paraplegia 7, Autosomal Recessive)
VWF (von Willebrand Disease, Type 1)
HPGD, RET (Carcinoma, Medullary)
IL1A, IL1B (Kearns-Sayre Syndrome; OMIM mapping confirmed by DO. [SN]. (Human Disease Ontology, DOID_12934))
F12 (Factor XII Deficiency; OMIM mapping confirmed by DO. [SN]. (Human Disease Ontology, DOID_2231))
KCTD7 (EPILEPSY, PROGRESSIVE MYOCLONIC, 3, WITH OR WITHOUT INTRACELLULAR INCLUSIONS)
KCNQ2 (SEIZURES, BENIGN FAMILIAL NEONATAL, 1)
SH3GL1 (Temporomandibular Joint Dysfunction Syndrome)
CDK4 (MELANOMA, CUTANEOUS MALIGNANT, SUSCEPTIBILITY TO, 3)
TP63 (Sweat Gland Neoplasms)
SERPINH1 (Preterm Premature Rupture of the Membranes)
WASHC5 (Spastic paraplegia 8, autosomal dominant)
C8B (COMPLEMENT COMPONENT 8 DEFICIENCY, TYPE II)
SLC34A2 (Pulmonary Alveolar Microlithiasis; OMIM mapping confirmed by DO. [SN]. (Human Disease Ontology, DOID_12117))
SLC35C1 (Congenital disorder of glycosylation, type 2C)
MYH7 (Cardiomyopathy, Dilated, 1s)
GATA4 (Atrial septal defect 2)
ALS2 (Primary lateral sclerosis juvenile)
GUCY2D (Choroidal dystrophy central areolar; OMIM mapping confirmed by DO. [SN]. (Human Disease Ontology, DOID_9822))
USP9Y, RBMY1A1, AZF1 (Spermatogenic Failure, Nonobstructive, Y-Linked)
H2AX, S100P, MAGEA6, ABCB1 (Histiocytic Disorders, Malignant)
SPG16 (Spastic paraplegia 16, X-linked)
BID (Leukemia, Experimental)
GDAP1 (Charcot-Marie-Tooth Disease, Recessive Intermediate A)
PSHK2 (Pseudohyperkalemia, Familial, 2, due to Red Cell Leak)
